Organism: Homo sapiens
Source: Harmonizome dataset Sanger Dependency Map Cancer Cell Line Proteomics
Set type: cell line
Association: gene-cell line associations by differential expression of genes across cell lines
Measurement: protein expression by mass spectrometry

Higher abundance (96):
AAMP, ACSS3, AK3, AK6, AKAP8L, APOE, ARMC1, BACC1, BCAS2, BLVRB, BRD4, BYSL, C19orf53, CA8, CC2D1A, CCDC6, CD2AP, CDC37, CDC37L1, CDK6, CDKN2A, CHORDC1, CLNS1A, COA4, COG5,
CRKL, CUTA, DIAPH1, DMTN, DNAJC9, DNM1, DPY30, ENY2, ERVK-5, EXOSC8, FADD, FHL3, FILIP1L, FRG1, FUBP1, GMIP, HGH1, HMBS, HYPK, INPPL1, INTS7, KRI1, LSM3, LTV1, MEPCE,
MORC2, MPP1, MYL4, NAA10, NPM3, NSFL1C, OTUD6B, PAAF1, PCMT1, PFN1, PICALM, PLGRKT, POP7, PQBP1, PRRC2A, PSTPIP2, PTPRN2, RABEP1, RAVER1, REXO2, RNF169, RREB1, RWDD4, SEPHS1P7, SEPHS2,
SMNDC1, SNAP29, SPAG7, STAT1, TCEA1, TRIM28, TUBGCP3, TXNL1, UHRF2, UPF2, UQCRH, UVRAG, VASP, VPS45, YJU2, YOD1, ZC3H6, ZFAND6, ZNF706, ZNF787, ZPR1

Lower abundance (99):
- AP3B1 (adaptor related protein complex 3 subunit beta 1)
- ARMCX3 (armadillo repeat containing X-linked 3)
- BCAT2 (branched chain amino acid transaminase 2)
- BCKDK (branched chain keto acid dehydrogenase kinase)
- BPHL (biphenyl hydrolase like)
- CCDC88C (coiled-coil and HOOK domain protein 88C)
- CDC42 (cell division cycle 42)
- CLSPN (claspin)
- COMMD5 (COMM domain containing 5)
- COX14 (cytochrome c oxidase assembly factor COX14)
- DDX60 (DExD/H-box helicase 60)
- DHX8 (DEAH-box helicase 8)
- EFTUD2 (elongation factor Tu GTP binding domain containing 2)
- EHBP1 (EH domain binding protein 1)
- EIF1AY (eukaryotic translation initiation factor 1A Y-linked)
- EMC1 (ER membrane protein complex subunit 1)
- EMC4 (ER membrane protein complex subunit 4)
- EPHX1 (epoxide hydrolase 1)
- ETHE1 (ETHE1 persulfide dioxygenase)
- FAM3A (FAM3 metabolism regulating signaling molecule A)
- FTO (FTO alpha-ketoglutarate dependent dioxygenase)
- GBA1 (glucosylceramidase beta 1)
- GFM1 (G elongation factor mitochondrial 1)
- GLE1 (GLE1 RNA export mediator)
- GNAS (GNAS complex locus)
- GNL3L (G protein nucleolar 3 like)
- GNPAT (glyceronephosphate O-acyltransferase)
- GOT2 (glutamic-oxaloacetic transaminase 2)
- HIBADH (3-hydroxyisobutyrate dehydrogenase)
- HS1BP3 (HCLS1 binding protein 3)
- HSD17B4 (hydroxysteroid 17-beta dehydrogenase 4)
- JMY (junction mediating and regulatory protein, p53 cofactor)
- KNOP1 (lysine rich nucleolar protein 1)
- LAMB2 (laminin subunit beta 2)
- LAMC3 (laminin subunit gamma 3)
- LOC105373271 (uncharacterized LOC105373271)
- LOXL4 (lysyl oxidase like 4)
- MAP3K20 (mitogen-activated protein kinase kinase kinase 20)
- MCL1 (MCL1 apoptosis regulator, BCL2 family member)
- MICU1 (mitochondrial calcium uptake 1)
- MMGT1 (membrane magnesium transporter 1)
- MTCH2 (mitochondrial carrier 2)
- MTX1 (metaxin 1)
- NDUFA9 (NADH:ubiquinone oxidoreductase subunit A9)
- NOL9 (nucleolar protein 9)
- NR3C1 (nuclear receptor subfamily 3 group C member 1)
- NSA2 (NSA2 ribosome biogenesis factor)
- NUCB1 (nucleobindin 1)
- NUDT21 (nudix hydrolase 21)
- NUP155 (nucleoporin 155)
- NUP205 (nucleoporin 205)
- OGDH (oxoglutarate dehydrogenase)
- OPA1 (OPA1 mitochondrial dynamin like GTPase)
- ORC3 (origin recognition complex subunit 3)
- PANK4 (pantothenate kinase 4 (inactive))
- PCYT1A (phosphate cytidylyltransferase 1A, choline)
- PEX6 (peroxisomal biogenesis factor 6)
- PGM1 (phosphoglucomutase 1)
- PHGDH (phosphoglycerate dehydrogenase)
- PIBF1 (progesterone immunomodulatory binding factor 1)
- PITPNM1 (phosphatidylinositol transfer protein membrane associated 1)
- PMM2 (phosphomannomutase 2)
- PNKD (PNKD metallo-beta-lactamase domain containing)
- PPP1R9A (protein phosphatase 1 regulatory subunit 9A)
- PRPF8 (pre-mRNA processing factor 8)
- QPCTL (glutaminyl-peptide cyclotransferase like)
- QSOX1 (quiescin sulfhydryl oxidase 1)
- RAB15 (RAB15, member RAS oncogene family)
- RAB5A (RAB5A, member RAS oncogene family)
- RAB8A (RAB8A, member RAS oncogene family)
- RAC1 (Rac family small GTPase 1)
- RALY (RALY heterogeneous nuclear ribonucleoprotein)
- RBM5 (RNA binding motif protein 5)
- RCN2 (reticulocalbin 2)
- S100A14 (S100 calcium binding protein A14)
- SCPEP1 (serine carboxypeptidase 1)
- SEC11A (SEC11 homolog A, signal peptidase complex subunit)
- SF3B3 (splicing factor 3b subunit 3)
- SFXN1 (sideroflexin 1)
- SLC25A3 (solute carrier family 25 member 3)
- SLC25A5 (solute carrier family 25 member 5)
- SPNS1 (SPNS lysolipid transporter 1, lysophospholipid)
- STX10 (syntaxin 10)
- TAX1BP3 (Tax1 binding protein 3)
- TEX10 (testis expressed 10)
- TEX264 (testis expressed 264, ER-phagy receptor)
- TMED10 (transmembrane p24 trafficking protein 10)
- TMED2 (transmembrane p24 trafficking protein 2)
- TMED7 (transmembrane p24 trafficking protein 7)
- TMEM179B (transmembrane protein 179B)
- TMEM33 (transmembrane protein 33)
- TMX2 (thioredoxin related transmembrane protein 2)
- TRA2B (transformer 2 beta homolog)
- TSEN34 (tRNA splicing endonuclease subunit 34)
- TSEN54 (tRNA splicing endonuclease subunit 54)
- TTI1 (TELO2 interacting protein 1)
- UTP20 (UTP20 small subunit processome component)
- YLPM1 (YLP motif containing 1)
- ZNF280C (zinc finger protein 280C)

Gene set: OCI-M1
cell line derived from Acute Myeloid Leukemia Tumour (Cell Model Passports, SIDM00458)
Link: https://cellmodelpassports.sanger.ac.uk/passports/SIDM00458
